Gene set: mast cell degranulation
Species: Homo sapiens
Database: Harmonizome dataset GO Biological Process Annotations
Description: The regulated exocytosis of secretory granules containing preformed mediators such as histamine, serotonin, and neutral proteases by a mast cell. (Gene Ontology, GO_0043303)
Link: http://amigo.geneontology.org/amigo/term/GO:0043303
Set type: biological process
Association: gene-biological process associations from curated gene annotations
Measurement: association by literature curation

Genes (12):
LAT, CPLX2, MILR1, RASGRP1, S100A13, PIK3CD, PLA2G3, PIK3CG, KIT, MRGPRX2, CHGA, LAT2
